Kaufman oculocerebrofacial syndrome
Danio rerio, Alliance of Genome Resources disease annotations

A syndromic intellectual disability characterized by developmental delay, growth retardation with a small head circumference, facial dysmorphisms, and low cholesterol levels that has material basis in homozygous or compound heterozygous mutation in the UBE3B gene on chromosome 12q24.11.

Identifier: DOID:0111456
Synonyms: blepharophimosis-ptosis-intellectual disability syndrome; blepharophimosis-ptosis-mental retardation syndrome; BPIDS; BPID syndrome; KOS; oculocerebrofacial syndrome, Kaufman type
Parent terms: is a autosomal recessive disease; is a syndromic intellectual disability; is a blepharophimosis; is a microcephaly; is a syndrome; is a Facies; is a Congenital Limb Deformities
Evidence codes: IEA electronic annotation

Associated genes (1):
- ube3b (ubiquitin protein ligase E3B): implicated via orthology, IEA based on UBE3B (Hsa), Ube3b (Mmu)
